Cell type: Pericytes, Colon
Species: Mus musculus
Database: singleCellBase
Papers: Structural Remodeling of the Human Colonic Mesenchyme in Inflammatory Bowel Disease | Distinct populations of crypt-associated fibroblasts act as signaling hubs to control colon homeostasis
Tissue: Colon

Markers, PMID 30270042 (2):
Pdgfrb, Rgs5

Markers, PMID 33306673 (1):
Rgs5
